Organism: Gallus gallus
Source: miEAA, miRBase Seed family mature

microRNAs (1):
- gga-miR-12263-5p

microRNA set: CCGCGCA
